# female-restricted Wieacker-Wolff syndrome

Organism: Xenopus laevis
Source: Alliance of Genome Resources disease annotations
Evidence codes: IEA electronic annotation

A syndromic X-linked intellectual disability that has material basis in heterozygous mutation in the ZC4H2 gene on chromosome Xq11.

Associated genes (2):
- zc4h2.L (zinc finger, C4H2 domain containing L homeolog): implicated via orthology, IEA based on ZC4H2 (Hsa)
- zc4h2.S (zinc finger, C4H2 domain containing S homeolog): implicated via orthology, IEA based on ZC4H2 (Hsa)

Identifier: DOID:0061015
Synonyms: WIEACKER-WOLFF SYNDROME, FEMALE-RESTRICTED; WRWFFR
Parent terms: is a syndromic X-linked intellectual disability; is a X-linked dominant disease
